Organism: Bos taurus
Source: Gene Ontology annotations
Aspect: molecular function
Evidence codes: IBA biological aspect of ancestor; IDA direct assay; IEA electronic annotation

Genes annotated directly (1):
- ADCYAP1: enables, IDA PMID:9603988; IEA; IBA

GO term: pituitary adenylate cyclase activating polypeptide activity
The action characteristic of pituitary adenylate cyclase activating polypeptide, a peptide produced in the hypothalamus that binds to receptors to exert pleiotropic effects including control of neurotransmitter release, vasodilation, bronchodilation, activation of intestinal motility, increase in insulin and histamine secretion, immune modulation, and stimulation of cell proliferation and differentiation.
Identifier: GO:0016521
Synonyms: pituitary adenylyl cyclase activating polypeptide activity
Parent terms: is a hormone activity
